RFX1 (regulatory factor X1)
Homo sapiens, ChEA3, ReMap ChIP-seq library

Content: genes near the strongest ChIP-seq peaks of the factor, merged over experiments

Putative targets (1452):
MZF1-AS1, UBE2M, MZF1, FAM222A, CHMP2A, TTLL6, FOSB, MIR6807, LIAT1, MIR5004, SYNGAP1, BAIAP3, CUTA, CRIP1, TEDC1, MIR132, MIR212, CIRBP, TRIM28, MIR4754, RPS5, RNF225, LINC02560, ZNF837, ZNF584,
RN7SL525P, HIC1, CIRBP-AS1, DIXDC1, FOS, LINC01220, RNA5SP351, TP53BP1, MAP1A, GLRX5, SCARNA13, OVCA2, MANBAL, BAD, FOXN3-AS1, SNHG10, CRYAB, CSTPP1, SSBP4, ZNF324, KDM6B, CCDC8, TMEM254-AS1, TMEM254, FCHO1,
KCTD11, TPPP3, ZNF446, KCNK4, CRIP2, TTC16, C11orf52, SERPINE1, PPT2-EGFL8, ZBTB45, PPT2, PRRT1, TMEM95, LRP4, GAST, PNMA8C, EFNB3, LINC01778, PRR7-AS1, RNU1-123P, ERCC1, ZNF324B, ATP1B1, CALCOCO2, CENPS-CORT,
FAM174C, USP2, USP2-AS1, CENPS, PRR7, ZBTB9, LY6G5C, MIR6088, BTBD19, B9D2, INO80B-WBP1, PER2, INO80B, MCM7, TAGLN2, CATSPERZ, ZNF775, AP4M1, PTRH1, PITPNM1, CFAP157, FKBPL, RNU7-195P, ACAP1, CFAP144,
DNAH2, WBP1, EIF1, DYNLT4, LINC01629, CDK2AP2, MIR6721, EGFL8, PHF1, TMEM88, AGPAT1, RNF5, LY6G5B, CXXC1, DUSP1, LRRC25, ATF6B, DBN1, CFAP184, AGFG2, ESRRA, POR, TADA2B, RNU6-1337P, CYB5D1,
ERCC4, LINC02166, SAP25, RASSF7, MIR6833, LMNTD2, ZNF132, ZNF764, MIR106B, MIR93, GPANK1, MIR25, HSPB2-C11orf52, STK32C, MIR4651, SMIM5, LRRC27, ZDHHC1, IL12RB1, NEURL4, CSNK2B, MIDN, HSPB2, RN7SL356P, RNU5E-6P,
MBD1, TOR2A, RPH3AL, FAM76A, MAST3, PIM2, RNA5SP442, AGER, REPIN1, CDK10, ZNF213, RTKN, HDAC5, GPR137, COPS6, TSR3, GNPTG, MIR6752, HS1BP3-IT1, RN7SL416P, RN7SKP91, TSPYL4, DSE, C6orf47, ZNF473,
GOLM2, HS1BP3, PDE4A, CFAP210, PSMB7, PHOSPHO2, KLHL23, TP53, TNFRSF19, VRK3, SWSAP1, PIK3R2, PCIF1, TAPBP, HMGCR, SPATA2, RNA5SP473, MIR210, VAT1, CCP110, BTBD3, COBL, MIR152, GDE1, ENTPD7,
MIR210HG, NIM1K, FBRS, SGTA, RND2, CLIC1, THOP1, SLC35A2, LINC00970, CFAP20, MSH5, COPZ2, MSH5-SAPCD1, ZNF497, AK2, IGFBP1, LINC00449, LINC01232, AZIN2, TM9SF2, C6orf47-AS1, TTF1, JOSD2, CFAP77, RN7SL653P,
MOGS, SPATA6L, TRIT1, RSPH14, RAB36, CRY2, FUZ, BORCS7, BORCS7-ASMT, CDC37, ASPDH, ZNF213-AS1, PFDN5, MYG1, LRP11, DIS3L2, CNPY4, MED25, PLTP, PBX2, RNU6-131P, TXN, POLR3H, TNXB, PLXNB2,
TAF6, LDLR, PLPP6, DPH1, EFNA2, QTRT1, WRAP53, ZNF205, IFI35, ACD, PARD6A, C16orf86, PRCC, COX11, STXBP4, RDH14, IPO4, ZNF3, METRN, EIF4A1, SNORA48, SNORD10, SNORA67, YIPF3, LRRC73,
USP21, CNIH2, IGSF9, EIF2B2, CD68, ENKD1, RN7SL693P, AIP, MIR5684, TM9SF1, RAD9A, ERLN, PPOX, AP1S1, SAMHD1, CHMP1A, SPATA33, ZBTB22, POLR1C, LINC00229, TRAPPC9, LGALS3, BRMS1, RIN1, HSPA1B,
PLK3, ARMC12, BAG6, ASXL2, LINC00479, ERF, MIR548H2, ZFP90, APOM, SPATA2L, RAB13, JTB, DYNLT2B, PHRF1, TM4SF19-AS1, JUNB, TMEM231, GABARAPL2, PRORP, GPSM3, LINC00112, GTF2F1, FLYWCH2, DRC9, RPL35A,
LMLN, CFAP57, ZNF688, MIR6790, KIAA0753, TXNDC17, NR0B2, TSR1, SGSM2, HROB, ERG28, GLCE, MED31, KLF16, C17orf100, PPP2R3C, ABHD2, BFSP1, DSTN, MBD4, EFCAB12, IFT122, MED16, RNU6-9, MIR4646,
TEKT1, PGD, SOCS3, PRKCG, WEE1, SLC25A46, TMEM232, RNF223, SFXN3, HSPB6, LIN37, PROSER3, PDZD7, PPTC7, REXO1, FOXH1, ZFTRAF1, KIFC2, PPP1R16A, DNAAF3, NFE2L1, CNOT12, CFAP53, U2AF1L4, YIF1A,
AP3M2, FSD1L, MIR3188, SPEF1, CBX8, DPAGT1, ADISSP, JUND, MIR1181, B4GAT1, DDAH2, LY6G6C, LY6G6E, ABHD16A, LY6G6F, LY6G6D, MPIG6B, HINFP, MYH10, DXO, NELFE, SKIC2, WHR1, PSENEN, SSRP1,
ICAM3, RAVER1, MAFK, MIR92B, MTX1, TGFB1, EFNA3, CCDC187, CIB1, RPL27, GDPGP1, THBS3, FBXL16, LRRC56, FKBP5, SYT5, MYADM, TP53INP1, MPDU1, ANTKMT, HRAS, PBXIP1, LINC01567, MAPK7, MRPL28,
TMEM151A, B9D1, PRR14, PRR36, ROCK2, HSPA1A, GSK3A, HM13, ZDHHC11B, FAM221B, HINT2, SPAG8, TMEM8B, IQCC, DCDC2B, EIF3I, TMEM234, TAT, ZNF19, TAT-AS1, LINC01354, MAFG, SIRT7, PCYT2, MILIP,
IGSF23, HSPA1L, RPS27, GRPEL1, RALGDS, PANK2, ATP5F1D, IFT54, MRPL24, MIR6885, ZNF747, MRPL53, SYVN1, MIR6751, FAU, ZNHIT2, MRPL49, RASSF1, TUSC2, RASSF1-AS1, ZMYND10-AS1, AP1G2, ZFHX2, THTPA, MIR1236,
CENPH, SACK1H, MIR4664, IQANK1, PDZD8, RPUSD2, CCNP, MIR6769A, MUC1, CCDC32, AFG1L, STRN4, DAXX, MAPK15, FREY1, EARS2, EVI5L, UBFD1, MIR6800, RNA5SP204, ENSA, NUP153, P2RX3, SERTAD3, SERTAD1,
MIR4520-1, NT5DC3, IGFLR1, CD248, BSN-DT, ZKSCAN1, L3HYPDH, JKAMP, GPR135, BSN, BCKDHA, EXOSC5, CEP295NL, DENND6B, CELF3, RIIAD1, RTN4RL1, RNU6-1061P, LINC01167, CFAP46, PEX16, C20orf96, ZCCHC3, FKRP, ZMYND10,
UFC1, DNAH7, TIPE1, EPOR, WDR6, RNU4-36P, WDR54, AXIN1, TMC4, LENG1, PTCH2, C2orf81, GDF7, LINC00570, TXNDC12-AS1, U2AF2, MFRP, EPN1, KTI12, TECR, CUEDC1, SSH3, MIR639, MIR6747, AHNAK,
SOX12, ZNF219, TMEM253, SNHG32, EEF1G, DNAJB1, EIF4G3, RNU6-1144P, MIR6799, ENO2, CCNB1, ZNF57, PPM1N, MRPL58, RNU6-362P, KCTD2, KRT23, ANKRD34A, POLR3GL, MIR4653, ACLY, ODAD4, SDC4, SYS1, SYS1-DBNDD2,
TMEM91, S100B, PMVK, CFAP141, TPM3, MIR190B, KCNJ14, TCTN1, CYTH2, BTF3L4, IQUB, GRWD1, TXNDC12, MIR425, SNORD48, CENPB, VHL, CDC25B, NDUFAF3, MIR23A, NEMP1, NAB2, FBXO24, MIR3189, TTLL4,
NDUFA5, MIR27A, ADGRB2, MIR191, SRF, MIR24-2, RN7SKP69, CIBAR2, TNNI3, SNORD91A, PPP1R21, LINC02139, NEURL2, PLEC, MYLK4, TTC9B, C2CD2L, LARGE2, PTGDR2, ZP1, SENP3-EIF4A1, LINC01166, MBLAC1, SNRPD2, QPCTL,
MB, RSRC2, TSPYL1, CTSA, GLRX3, ZCCHC8, RNA5SP132, RAB1B, LINC01168, RBM23, PRMT5-AS1, GSG1, SPSB2, KNTC1, PRMT5, RNU5D-2P, WRNIP1, ATG9A, ABCB6, ANKZF1, STK16, CHERP, XIRP1, DERL2, GLB1L,
TRMT112, PRDX5, RN7SL190P, NANOS3, SNORD91B, ANKRD13D, SNORD52, EHD1, CCDC28B, ZNF768, TSSK4, CAMKV, RN7SL217P, TRAIP, TTC31, CSDC2, C10orf143, MAPK8IP1, CYB561D2, IQCN, TUBGCP2, ZNF511, ZNF511-PRAP1, DALRD3, HSF2,
CCDC142, IP6K2, HAGHL, CCDC78, RNU6-195P, NUMBL, GTF2I, SLC35E4, HYAL2, EFNA4, TAF1A, TAF1A-AS1, JPH4, SLC39A1, SNORD3J, HNRNPF, ZNF487, NPRL2, SENP3, CBARP, RNU6-689P, SOX15, MIS12, RAB4A, DAAM1,
HMGN2, SPATA25, TMEM134, G3BP1, PDLIM4, APOL6, LINC01843, UFSP2, MIA3, NYAP1, PGP, BRICD5, CASKIN1, MLST8, E4F1, CFAP96, CDC37L1-DT, RNA5SP96, RNU6-1216P, CDC37L1, TM7SF2, RNU6-910P, TM4SF19, TM4SF19-DYNLT2B, RNU6-456P,
UBE2I, RGL2, RN7SL146P, CREB3L4, CFAP45, MIR4259, CYP17A1, MORN3, CADM1, DUSP18, RNU6-252P, RNU6-950P, NFE2, COPZ1, NICOL1, ASPNAT, ATOX1, NELFA, CALY, TMEM121, LRCH4, SLC35E1, B4GALT3, PCYT1A, STRN3,
AP4S1, ADAT3, STOML2, PIGO, FANCG, VCP, EFCAB10, ARMC9, ZSWIM1, PYGO2, SCAMP4, PRDX2, SRC, RN7SL573P, KIF17, JUN, IRAK2, ISYNA1, C19orf84, LIM2, NKG7, CLDND2, ETFB, PLCB3, GPATCH3,
TEX44, NR1D1, MSL1, MIR649, SLC7A4, SMCR2, RAI1, CCDC86, ANKRD37, TMEM119, MUL1, CAMK2N1, SPOCD1, LRP2BP, LRRC74B, UBE2Z, NUDC, ETS2, PYY, NAGS, ITPKC, RUNDC1, HIGD1A, ACKR2, CCDC13,
PTGES3L-AARSD1, DNALI1, MIR4254, UCP2, PTGES3L, C4A, HSD17B1, COASY, MLX, ZSCAN10, JUN-DT, SLAMF9, PSMC3IP, ZNF396, ZNF24, TIMM17B, PGC, TFEB, MIR192, TNNT1, PTGR1, ABHD17A, LSM2, BATF3, SLC27A5,
DNAJC25, PQBP1, DNAJC25-GNG10, MIR194-2, HDGF, LINC01091, MIR6810, CABP2, CATIP, SAP30BP, RNU6-416P, LIX1L, MFAP4, FOXM1, RHNO1, TULP3, RECQL5, DNAJB13, LIG1, ZSWIM9, KLF13, PLPPR3, PTBP1, MIR4745, MIR3187,
LINC01359, BEST2, AS3MT, MYCL, KIF1A, COQ8B, GPX2, CHURC1, CHURC1-FNTB, CCDC166, VAV2, CAMK2A, KRT20, BRD3OS, AGXT, PRSS22, SNIP1, RFLNB, A1BG, IZUMO4, EFCAB11, CFAP61, MOB3A, TDP1, RN7SL399P,
CACNA1G-AS1, TNFSF13, CIC, NAA20, TOB2, SREK1, LINC00963, PPP1R14B, CATIP-AS2, ATP5MC1, DIDO1, VPS9D1-AS1, CSNK1G2, ATP5PD, CCDC51, PLXNB1, TMA7, ATRIP, TREX1, MIR3911, GET3, WDR24, PPP1R42, CSPP1, GID8,
MIR3940, AZU1, RNU6-850P, PCF11-AS1, PCF11, ANKRD42, YWHAH-AS1, YWHAH, PTOV1, LINGO3, SPPL2B, LSM7, GTF3C6, HSD11B2, P4HTM, RPF2, NPB, NRSN2, CCDC13-AS2, MIR194-2HG, CACNA1G, MIR624, FBXL19-AS1, FBXL19, MSANTD3-TMEFF1,
GPS2, OTUD5, CARMIL2, MIR7854, PDLIM7, MAPK11, PLPPR2, JAK1, PTOV1-AS1, RPS6KA1, NRSN2-AS1, TSC22D4, METTL26, WFIKKN1, MCRIP2, WDR90, RNA5SP463, RNY1P14, PPM1G, ZNF513, C1QTNF5, BECN2, PSPN, FBXL12, UBL5,
MIR661, RAB5C, TRIR, C11orf86, PC, H2AX, NDUFAB1, DNM2, RNF25, ATP1A1, MSANTD3, STK36, CBX2, ORAI3, SEPTIN9, GNL2, SPHAR, EFHD2, CUL9, MIR2277, NR2F1-AS1, NR2F1, LINC01977, YWHAG, RN7SL541P,
PIN1, CYP17A1-AS1, MBOAT7, MIR638, MIR95, TSEN34, MYO15B, CKAP4, MIR6737, LRRC8E, ENDOV, MIR4730, SELPLG, KNL1, MPZL3, JAML, NIFK-AS1, SNX17, EIF2B4, CLASP1, MBNL2, CFB, RNASEH2A, RNF114, RNU6-722P,
LINC01700, CLIP2, KRABD1, R3HDM4, C19orf25, RNU6-1215P, EEIG1, RFC2, BEST4, REC8, CORT, TNPO2, SNORD41, FBXW9, TYK2, RBBP9, DZANK1, POLR3F, MIR3192, SEC23B, LINC01132, P2RX6, LINC00028, TCTN2, MIR4749,
KATNB1, KCNH4, DRC7, REEP6, PCSK4, VGF, ZNF785, FOXP4-AS1, ATP6V0A2, ASB15, LINC00687, ZP3, FKBP2, IMPDH2, GGA2, FLYWCH1, ITPK1-AS1, RNA5SP458, ZFP36L2, JMJD8, AKR1C3, CRNKL1, RNU2-23P, TUBA4B, TCP11L2,
DPP3, BBS1, ZNF398, ISG20L2, ZNF425, TEX264, MIR6886, MEAF6, MIR6814, DPP7, MAN1B1-DT, MAN1B1, TMEM120B, LINC01126, NAGLU, KRT18, RPPH1-2P, TXNIP, METTL25B, RNU2-59P, BTRC, CFAP74, GABRD, CHMP4A, RN7SL521P,
USP27X-DT, USP27X, PLAAT2, ATN1, MIR641, PRX, WRAP73, TPRG1L, TP73, TTLL5, DEDD, SNED1, KRT8, STX12, SLC4A3, RUVBL1, RNU6-823P, EEFSEC, NRIP2, ITFG2-AS1, ITFG2, ZNF846, SLC22A4, GJB1, BRCA1,
GIPC1, STK11IP, RN7SL236P, KGD4, MRPL11, RNU1-42P, SNF8, NBR1, ARHGAP33, TMEM115, ADGRG3, MIR1249, NUP50, NUP50-DT, CDK7, LMNA, PTOV1-AS2, PES1, TCN2, GPSM1, ZBTB46, ZBTB46-AS1, FOXP4, GRM2, JADE2,
PYCR1, PELI3, ATAT1, C6orf136, CSRNP1, GBGT1, C19orf44, CCNQ, ADGRG1, DHX16, P4HA2, TMEM184A, STUB1, CALR3, ZNF335, MEX3A, RN7SL387P, LBX2-AS1, TRUB2, COQ4, CHRAC1, AP2A1, GOLGA2, CCDC106, C1orf159,
PLCD3, ACBD4, HEXIM1, HEXIM2, AKT2, CRTC2, LINC01708, PALMD, MEIS3, MIR6750, MIR4761, MIR6834, LBX2, POLR2L, PIDD1, SLC25A22, PANO1, RPLP2, SNORA52, PNPLA2, CRACR2B, CD151, TSPAN4, LINC01614, NAA40,
RNU6-45P, COX8A, OTUB1, GRK2, FDX2, NGRN, APC2, MDP1, DOK3, C2-AS1, HAP1, GHRH, SAPCD1, SWI5, KIF18B, MIR6783, GFAP, FAM187A, LINC01836, EFTUD2, KISS1R, RNU2-72P, KLC2, A1BG-AS1, PRMT2,
MAB21L4, CROCC2, PGAP6, RADIL, KAZALD1, DDX41, RNU4-46P, WDR46, AXIN2, KIF14, SLC29A2, HYAL1, KDF1, DNAAF19, PFDN6, HCRT, ORAI1, RN7SL304P, DDX59, DNAJC1, SH2D3C, NXNL1, TMEM221, SLC27A1, PRKCZ,
POLD4, DYNC2H1, COQ6, PPAN-P2RY11, CCDC148, CFAP221, KIAA0825, CEP162, BBS4, ARL2BP, PITPNA, FAM161A, C2orf92, SMKR1, TPCN1, PCNX4, HYDIN, TTC21A, AHI1-DT, CFAP126, SPATA17, KIF18A, CCDC92, MIPEP, DNAAF1,
TASP1, NME5, WDR27, FBXL13, APTX, CFAP43, CPD, PRR29, SPAG4, RIBC2, ADGB, WDR38, ENO4, CNGA4, WWOX, GEMIN6, RSPH4A, IFT56, TNKS, VPS13A, MORN5, LINC01672, ARMC3, ZNF214, IRAG1-AS1,
ERICH6B, UBR7, FSIP1, CCDC57, DLL1, CCDC170, SPATA6, CAT, ARF3, FLACC1, QARS, KIF6, DNAAF5, GEMIN8, MVK, CCDC175, WDR35, RSPH1, SUN2, IL5, LINC01151, AOPEP, PDCD11, DNAI7, DYNC2LI1,
VTA1, CFAP69, SQLE, OSCP1, RGL1, MPP7, MAP3K19, SOAT1, AGBL2, ENTPD5, TCTN3, PIERCE2, CCDC125, POLE3, KIF27, CFAP58, ZNF84, SOCS4, EFL1, IQCH, MAPK10, BBS12, MIR3655, C7orf57, EDEM3,
AGBL4, DYRK3, HSD17B12, CFAP54, DNAAF2, CCDC40, CRYZL2P-SEC16B, TMEM107, PAK4, BTD, FAM174A, AKIRIN1, MNS1, FOXJ1, DLX2-DT, OR2F1, RP2, ATXN7L3B, CATSPERG, TMX4, ERICH6, ZSWIM2, DNAH6, DNAAF11, TTLL10,
KATNAL1, DTWD1, MCAT, TTLL1, TFIP11, NEK11, CETN2, SLC25A14, BCO2, FASTKD2, LRRC70, LINC01278, FAAP20, NRAV, NUMB, TRMT5, PNPT1, COPB2, SNX25, DNAAF6, GBF1, CCT2, CIAPIN1, KATNIP, IFT20,
EID2B, ABI2, BIN3, CCDC83, CLBA1, CCPG1, TRIM37, PARD6G-AS1, NKAIN4, ELN-AS1, NKAPD1, LRRIQ1, MORN2, NAGA, CFAP99, CEP104, SNAPC1, AHI1, CCDC87, SPICE1, FBXW7, SOX6, SIRT3, CEP126, HIGD2B,
FANCI, PHKB, ID2, EIF2S2, APOO, POLL, DNAAF4-CCPG1, CIMIP5, KNG1, FAM229B, RPGR, GOLPH3L, CRLS1, LCA5L, DDX31, WDR31, SUOX, TDRD3, FOXN2, CFAP36, XPR1, TOGARAM1, SAXO4, CIMAP1C, TIGD4,
IFT22, AGPAT5, RNF141, VWA3A, CYB561, MICOS13, PIGT, ARMC10, DRC2, SLC25A3, DNAH12, MORN4, WDR7, CIMIP2C, MTRR, HCG18, KIAA0319, UBXN2B, BUD13, SAXO6, MOK, SPAG16, PPP1R7, CCDC191, TMEM53,
COQ10A, MIMT1
